# synaptic vesicle budding from endosome

Organism: Bos taurus
Source: Gene Ontology annotations
Aspect: biological process
Evidence codes: IBA biological aspect of ancestor

Budding of synaptic vesicles during the formation of constitutive recycling vesicles from early endosomes.

Genes annotated directly (1):
- AP3D1 (adaptor related protein complex 3 subunit delta 1): involved in, IBA

Identifier: GO:0016182
Synonyms: synaptic vesicle budding involved in synaptic vesicle exocytosis
Parent terms: is a intracellular transport; is a synaptic vesicle budding; is a vesicle-mediated transport in synapse; part of synaptic vesicle recycling via endosome
